# FEV (FEV transcription factor, ETS family member)

Organism: Homo sapiens
Source: ChEA3 tissue library, colon
Content: genes co-expressed with the factor in samples of this tissue

Co-expressed genes (300):
PYY, LAMTOR1, RNASE1, LXN, FXYD1, AUP1, ATOH1, CST3, NDUFA12, RNF5, DEGS2, C9orf152, TECR, PCTP, CDK2AP2, PEX16, CRYBA2, CHMP6, CIAPIN1, RP11-599B13.6, BOLA2, CRB3, TCN2, MPC1, ZNRF2,
SPIN2B, ZNF767P, SOX30, ABHD14B, CXCL14, DSCAML1, RBKS, PDSS2, CIDECP1, FDX1, TMEM171, GAL3ST2, COMMD5, GALT, POLD4, RAB11B, BTD, PRR15L, DCAKD, AC104532.2, TMEM11, RP11-80H5.5, COMMD3-BMI1, ABHD8, ZNF706,
RNLS, TMEM238L, UCN3, SLC25A38, CAAP1, PMS2P7, GCG, DCAF6, MARCHF3, COMMD7, PCSK1N, FAM120AOS, B3GNT8, RP11-561C5.4, RP11-26J3.4, TMEM72, LGALS3, MAP1LC3A, TBC1D10A, TM9SF1, HCFC1R1, RP4-613B23.5, GPR35, BIN3, AC011513.3,
LRRC24, CISD1, ZNF606, ZNF648, TMPRSS4, RP11-77K12.1, MIF4GD, CCDC159, CYP39A1, ANG, REEP4, OCEL1, ABCC11, PRSS3, IL10RB, ATAT1, NAA38, DAD1, WDR83OS, PLPBP, IP6K2, ZNF771, CAPN13, YIPF2, MS4A4A,
SLC35A4, SUCLG1, FSAF1, PLPP6, RP11-20I23.3, ZNF576, PMS2P4, C1orf210, TMEM98, SHD, PEX11B, RDH5, ST6GALNAC6, BOLA3, COPE, PIN1, NDUFA7, SPIB, MFSD6L, RBM42, OXNAD1, RP11-404P21.8, NPHP3-ACAD11, PEX14, PIN4,
CCL15-CCL14, SH3BGRL3, STX5, PRAC1, PCDH19, RNF146, PIK3R2, FOLR2, NDUFA3, KRTCAP2, ZNF691, BORCS8-MEF2B, LRRC26, PFN1, SLC29A3, NDUFB4, ATG5, FAM3D, TAB1, NOL7, IQSEC2, FARS2, TMEM134, BBS1, SMPDL3A,
DTNBP1, ZFPL1, DPAGT1, ATP6V0D1, MIEN1, SQOR, HCG4P7, ETFRF1, FLYWCH2, MRPL34, BLOC1S4, C19orf53, SIGIRR, TAPBPL, SCAMP2, SPATA2L, MRPL43, NDUFB6, SYNJ2BP-COX16, COG1, TSTD1, ABHD13, PIGF, TSPO, SLC52A3,
CDK9, DNAJC17, MCEE, CNKSR1, HCG4B, PPDPF, DHRSX, P2RY6, TRIM3, KRTCAP3, ZBTB45, MAGEH1, TMSB4XP4, PTGER2, BRME1, RP11-977G19.10, ZDHHC13, WASH3P, F8A3, RPH3AL, POLR2I, EMC4, GSS, CCL28, TAPBP,
DR1, TREX1, PIP4K2C, C8orf82, CBLC, UBE2L5, GNG5, CDPF1, RP11-371E8.4, FRMD1, LMBRD1, THAP3, UFM1, MANSC1, NDUFC2-KCTD14, SLC61A1, BRK1, SPSB3, TMEM176A, KCTD14, UBALD2, RP11-255H23.2, PRRG2, ZNF687, GARIN5A,
FKBP2, GLYCTK, SNORC, RP11-1021N1.1, DHRS4, RP1-169K13.3, TMEM238, NXPE4, NUDT16L2P, OLFML3, SIDT1, OST4, OTUB1, MT1F, MT1E, ATP5PO, TRIP4, ALKBH3, SNU13, RPP25L, HMGN3, SSBP2, DUSP28, SGSM3, ZNHIT6,
ZNF226, LYPLA2, ABHD11, PRRT3, SLC51B, B3GNT6, TLDC2, FAM162A, MTLN, GPR160, TRPT1, C14orf119, KGD4, SIRT7, CH507-9B2.1, SLC39A11, MT1X, ATF1, ZXDA, TMEM69, GOLGA7, RP11-196G11.1, TNFSF10, NDUFB10, SMIM19,
MED19, TMEM143, PTN, MTG1, RAB19, RMDN2, PLA2G10, TOP3A, CYTH1, ASCC1, METAP1, DHRS4L2, SNURF, NELFE, STAM2, RP11-849H4.2, AC138517.6, SPA17, ZNF282, BFAR, HGH1, TYROBP, C20orf96, TPST2, ATP5MJ
